NB69
Homo sapiens, Harmonizome dataset GDSC Cell Line Gene Expression Profiles

A immortal somatic nervous system-derived cell line cell that has the characteristics: N-myc gene unamplified tumor. Cell growth is slow. (Cell Line Ontology, CLO_0050263)

Set type: cell line
Association: gene-cell line associations by differential expression of gene across cell lines
Measurement: gene expression by microarray

High expression (161):
GTF3C2, SLC30A3, SNX17, ISOC1, COLEC10, LECT2, POPDC2, GREM2, PLN, LRRC17, OBP2A, CDH10, PLPP1, MINAR1, TPST1, UBE2NL, LEPR, PDZRN4, NRIP2, PLPPR4, C7, CERK, LGR5, TRIO, GPR85,
KCTD12, NLGN4Y, GRIA2, TRIM24, SMARCE1, ITGA8, CEACAM4, ACVRL1, RPL26L1, PRKCA, ARHGAP6, MYOZ3, PPP2R2B, KCNK2, SLC4A8, HAND1, MYH10, UTP18, PMPCB, AARSD1, GLI2, GRID2, OPCML, DHX40, CAD,
SKIC3, GAS2, GABRB1, RGS5, LRRC37A, TTC27, IL7, H2BC13, FMOD, THADA, GP1BA, PTCH1, ADAM11, NME1, SLC35B1, CD248, KCNH2, FRG1, PPWD1, ADAMTS9, CSTF2T, CAMK4, TOX, GEMIN6, DPYSL4,
WDR43, LRRC32, SNF8, ADAM29, TMOD1, NPR3, RGL1, IL11RA, MTR, MTMR2, PDZRN3, PTCD2, ZNF132, NEO1, ARMC6, CCKAR, PLCL1, SUSD5, ARL17A, AMPD3, COIL, FOXF1, IARS2, CUEDC2, RAI2,
PCDH9, GPN1, MAB21L2, ADAMTS3, SLC6A7, BMPR2, APC, PDK2, HAND2, HDAC5, FKTN, PACS1, STMN2, ELN, B3GALNT1, IPO7, ACP1, NID1, WDR3, RBP3, STAC, RNF44, OR10C1, GPER1, MORC2,
NAALAD2, GEM, SEMA3E, ADGRA2, DOCK4, DOK4, TRIM9, COPS6, DDX46, COL4A6, ADCY3, TENM4, TMEM168, ANGEL2, NUTF2, GSTA3, LUC7L, PHOX2A, PTGIR, ZNF528, E2F6, RBM22, PUS3, FGF14, FSTL4,
NEK1, CENPO, THG1L, TPSD1, IGSF9B, MRPS27, KIF3C, MPV17, CSN3, TLE4, RGS4

Low expression (104):
RNF19B, ADAMTSL3, TNKS2, VASP, SLC39A1, PSMD5, SLC35A2, TUBA3C, FUT3, SUZ12, CEBPB, WDR33, SOS2, LIG3, TES, ITGA6, PBX2, SLC35A3, TESK2, CRELD1, RHOT1, F2, NFKBIE, CHAC1, OR12D2,
IFT70A, PFDN6, TGFBR1, COASY, UBE2A, AJAP1, TMBIM1, MTF1, ATF6B, SOX13, BRCC3, PDSS2, TREX2, CMPK1, CENPI, CBX7, HTATIP2, MTUS2, MOGS, ZKSCAN3, CSNK1G1, PRKCD, ARF6, EML2, HIRA,
CDC42, NSD1, RAD23B, VDR, OLFML1, ZNF557, AP2B1, TAF1, NEK9, CLIP1, SLC15A1, SLC9A8, DOP1B, ATG4A, LAIR1, H4C8, SLC39A7, EDEM2, DOCK9, COL8A1, BHLHE40, PDIA3, SLC1A4, TMBIM6, LIMS2,
UNC45A, MAPK8IP2, APOOL, MORC3, GPD2, BTG1, APH1B, OR1G1, PSEN1, GPBP1L1, HPCAL4, CUL4B, ARL4C, ANO3, CYP3A4, MIA2, LSM14B, SERPINA1, MYL4, CLCN6, CALB1, BBC3, GPRC5B, PIK3CB, EFHD2,
CELP, ADCYAP1, SLC16A10, ZFX
